Organism: Schizosaccharomyces pombe
Source: PomBase single-locus phenotype annotations

Genes whose perturbation gives this phenotype (2):
- mlo3 (RNA-binding protein Mlo3): mlo3delta (deletion, Chromatin immunoprecipitation experiment) PMID:30652128
- pcf1 (histone H3-H4 chaperone, CAF assembly factor (CAF-1) complex subunit A Pcf1): pcf1delta (deletion, Chromatin immunoprecipitation experiment) PMID:18761674

Phenotype: normal histone H3-K14 acetylation at centromere outer repeat during vegetative growth
A cellular process phenotype observed in the vegetative growth phase of the life cycle in which acetylation of lysine at position 14 of histone H3 in centromere outer repeat regions is normal (i.e. indistinguishable from wild type).
Identifier: FYPO:0003574
Synonyms: normal histone H3-K14 acetylation at centromere otr during vegetative growth; normal histone H3-K14 acetylation at centromeric outer repeat region during vegetative growth; normal histone H3K14 acetylation at centromere outer repeat during vegetative growth
Parent terms: is a normal histone H3-K14 acetylation during vegetative growth
